# prolonged diestrus

Organism: Mus musculus
Source: Mouse Genome Informatics, Mammalian Phenotype annotations of single-gene genotypes

increase in the length of the diestrous phase of the estrous cycle in female animals

Genes whose perturbation gives this phenotype (27):
- Tac2 (tachykinin 2): Tac2<tm1Tigm>/Tac2<tm1Tigm> PMID:25574869
- Nos2 (nitric oxide synthase 2, inducible): Nos2<tm1Mrl>/Nos2<tm1Mrl> PMID:10377046
- Bmi1 (Bmi1 proto-oncogene, polycomb ring finger): Bmi1<tm1Brn>/Bmi1<tm1Brn> PMID:30906217
- Nhlh2 (nescient helix loop helix 2): Nhlh2<tm1Irk>/Nhlh2<tm1Irk> PMID:15465527
- Csf2 (colony stimulating factor 2 (granulocyte-macrophage)): Csf2<tm1Ard>/Csf2<tm1Ard> PMID:10684813
- Kdm3b (KDM3B lysine (K)-specific demethylase 3B): Kdm3b<tm1Jxu>/Kdm3b<tm1Jxu> PMID:25892958
- Akr1c18 (aldo-keto reductase family 1, member C18): Akr1c18<tm1Mni>/Akr1c18<tm1Mni> PMID:17272929
- Csf1r (colony stimulating factor 1 receptor): Csf1r<tm1Ers>/Csf1r<tm1Ers> PMID:11756160
- Ube2q1 (ubiquitin-conjugating enzyme E2Q family member 1): Ube2q1<tm1Grz>/Ube2q1<tm1Grz> PMID:23108111
- Uchl1 (ubiquitin carboxy-terminal hydrolase L1): Uchl1<tm1Dgen>/Uchl1<tm1Dgen> PMID:39667488
- Mirc33: Mirc33<em1Smoc>/Mirc33<em1Smoc> PMID:34135859
- Nos3 (nitric oxide synthase 3, endothelial cell): Nos3<tm1Plh>/Nos3<tm1Plh> PMID:10377046
- Fshr (follicle stimulating hormone receptor): Fshr<tm1Saco>/Fshr<+> PMID:11089565
- Drd2 (dopamine receptor D2): Drd2<tm1Ebo>/Drd2<tm1Ebo> PMID:9247268
- Nr2c2 (nuclear receptor subfamily 2, group C, member 2): Nr2c2<tm1Chc>/Nr2c2<tm1Chc> PMID:18174360
- Nr2f2 (nuclear receptor subfamily 2, group F, member 2): Nr2f2<tm1Tsa>/Nr2f2<+> PMID:15890675
- Hoxa5 (homeobox A5): Hoxa5<tm1Rob>/Hoxa5<tm1Rob> PMID:22315454
- Tacr3 (tachykinin receptor 3): Tacr3<tm1Jasi>/Tacr3<tm1Jasi> PMID:22253416
- Scd1 (stearoyl-Coenzyme A desaturase 1): Scd1<ab>/Scd1<ab> PMID:17738154
- Ghr (growth hormone receptor): Ghr<tm1Jjk>/Ghr<tm1Jjk> PMID:12297526
- Bmpr1b (bone morphogenetic protein receptor, type 1B): Bmpr1b<tm1Kml>/Bmpr1b<tm1Kml> PMID:11416163
- Agpat1 (1-acylglycerol-3-phosphate O-acyltransferase 1): Agpat1<tm1Garg>/Agpat1<tm1Garg> PMID:28973305
- Tnfaip3 (tumor necrosis factor, alpha-induced protein 3): Tnfaip3<m1Apb>/Tnfaip3<m1Apb> PMID:35464428
- Lep (leptin): Lep<ob>/Lep<ob> PMID:12000791
- Grem2 (gremlin 2, DAN family BMP antagonist): Grem2<em1Stpg>/Grem2<em1Stpg> PMID:34333627
- Adcyap1r1 (adenylate cyclase activating polypeptide 1 receptor 1): Adcyap1r1<tm1Bbt>/Adcyap1r1<tm1Bbt> PMID:11193864
- Il2rg (interleukin 2 receptor, gamma chain): Il2rg<tm1Sug>/Il2rg<tm1Sug> PMID:12069389

Identifier: MP:0009011
Synonyms: extended diestrous; increased diestrous phase duration; prolonged diestrous; prolonged dioestrous
Parent terms: is a abnormal diestrus
